Gene group: Ch-oh oxidoreductases, nad or nadp as acceptor (OXRNAD)
Species: Drosophila melanogaster
Database: FlyBase gene groups
Identifier: FBgg0000924
Parent terms: subgroup of Ch-oh group oxidoreductases (OXRCHOH)
Child terms with annotated genes: 3-hydroxyacyl-coa dehydrogenases (HADH) (2); Alcohol dehydrogenases (nad-dependent) (ADHNAD) (11); Fucose dehydrogenases (FUCD) (5); Isocitrate dehydrogenases (IDH) (4); Very-long-chain 3-oxoacyl-coa reductases (VLCOCR) (5); Unclassified ch-oh oxidoreductases, nad or nadp as acceptor (OXRNAD-U) (28); Beta hydroxy acid dehydrogenases (BHAD) (2); Glyoxylate and hydroxypyruvate reductases (GRHPR) (4); Alcohol dehydrogenases (nadp-dependent) (AKR) (23); Ch-oh steroid dehydrogenases (SD) (11); Glycerol-3-phosphate dehydrogenases (nad+) (GPDHN) (3); Malate dehydrogenases (MDH) (9)

3-hydroxyacyl-coa dehydrogenases (HADH) (2):
- Mfe2 (peroxisomal Multifunctional enzyme type 2)
- Mtpalpha (Mitochondrial trifunctional protein alpha subunit)

Alcohol dehydrogenases (nad-dependent) (ADHNAD) (11):
Adh, CG15629, CG18814, CG4842, CG9265, Fbp2, Fdh, Pdh, Sodh1, Sodh2, T3dh

Fucose dehydrogenases (FUCD) (5):
CG12171, CG31546, CG31548, CG31549, CG3699

Isocitrate dehydrogenases (IDH) (4):
- Idh (Isocitrate dehydrogenase)
- CG3483 (uncharacterized protein)
- CG32026 (uncharacterized protein)
- Idh3a (Isocitrate dehydrogenase 3a)

Very-long-chain 3-oxoacyl-coa reductases (VLCOCR) (5):
CG13284 CG31809 CG6012 CG31810 spidey

Unclassified ch-oh oxidoreductases, nad or nadp as acceptor (OXRNAD-U) (28):
CG12116, CG12224, CG13280, CG13334, CG13833, CG15093, CG17121, CG18547, CG3397, CG3597, CG3603, CG3609, CG6287, CG7601, CG8888, CtBP, firl, Gmer, Hmgcr, Kdsr, Ldh, Ldsdh1, Pgd, ras, sgl,
Sptr, Tdh, Zw

Beta hydroxy acid dehydrogenases (BHAD) (2):
Had1, Had2

Glyoxylate and hydroxypyruvate reductases (GRHPR) (4):
CG9331, CG31673, CG1236, CG31674

Alcohol dehydrogenases (nadp-dependent) (AKR) (23):
CG30491, CG2767, sni, Dhrs4, CG31937, CG3842, naz, CG9436, CG12766, CG7322, Akr1B, CG10638, Drat, CG2065, CG30495, CG2070, Rdh1, Hk, CG10863, rdhB, CG6083, ARY, CG7675

Ch-oh steroid dehydrogenases (SD) (11):
Antdh CG10962 CG3301 CG40485 CG40486 CG7724 CG8757 CG9150 CG9360 Mfe2 scu

Glycerol-3-phosphate dehydrogenases (nad+) (GPDHN) (3):
- Gpdh1 (Glycerol-3-phosphate dehydrogenase 1)
- Gpdh2 (Glycerol-3-phosphate dehydrogenase 2)
- Gpdh3 (Glycerol-3-phosphate dehydrogenase 3)

Malate dehydrogenases (MDH) (9):
CG10748 CG10749 CG7848 Mdh1 Mdh2 Men Men-b Menl-1 Menl-2
